abnormal lung-associated mesenchyme development
Mus musculus (genes given as human orthologs), Harmonizome dataset MPO Gene-Phenotype Associations

abnormality in the formation of the lung tissue comprised of multiple cell types (including connective tissue, endothelial cells, lymphatics, smooth muscle cells surrounding airways and blood vessels, myofibroblasts involved in septum formation, and cartilage-forming cells in the trachea), with most cells thought to be derived from the splanchnic mesenchyme, and other cells (endothelial, smooth muscle) believed to invade the lung as it expands; lung mesenchyme is a critical determinant of the shape and size of the developing lung, the extent and patterning of epithelial branching, and the formation of the pulmonary vasculature and interstitial mesenchymal components of the adult lung (Mammalian Phenotype Ontology, MP_0011142)

Link: http://www.informatics.jax.org/searches/Phat.cgi?id=MP:0011142
Set type: phenotype
Association: gene-phenotype associations from phenotyping studies of knockout mice
Measurement: association by various assays depending on phenotype

Genes (3):
- FGF9 (fibroblast growth factor 9)
- HOPX (HOP homeobox)
- WNT2 (Wnt family member 2)
